# myosin filament assembly (GO:0031034)

Organism: Danio rerio
Source: FishEnrichr library GO Biological Process 2018
Set type: genes annotated to a Gene Ontology biological process

Genes (21):
alpk3a, hmcn2, hsp90aa1, igfn1, mybpc1, mybpc2a, mybpc2b, mybpc3, mybpha, mybphb, mylka, mylkb, myom1a, myom1b, myom2a, myom2b, myom3, obsl1a, obsl1b, smyhc1, ttn.2
